Regulator: Snrpb (small nuclear ribonucleoprotein B)
Species: Mus musculus
Database: RegNetwork

Targets (8):
- Aire (autoimmune regulator)
- Ddx20 (DEAD box helicase 20)
- Lsm4 (LSM4 homolog, U6 small nuclear RNA and mRNA degradation associated)
- Prmt5 (protein arginine N-methyltransferase 5)
- Smn1 (survival motor neuron 1)
- Snrpc (U1 small nuclear ribonucleoprotein C)
- Snrpd1 (small nuclear ribonucleoprotein D1)
- Wbp4 (WW domain binding protein 4)
